# primary spermatocyte

Organism: Mus musculus
Source: Alliance of Genome Resources curated wild-type expression
Aspect: anatomical structure

Genes expressed here (70):
- Rad51 (RAD51 recombinase): (TS28, immunohistochemistry) PMID:23451117
- Kash5 (KASH domain containing 5): (TS28, immunohistochemistry) PMID:22826121
- H2ax (H2A.X variant histone): (TS28, immunohistochemistry) PMID:17475928; (TS28, immunohistochemistry) PMID:23810942
- Ddx4 (DEAD box helicase 4): (TS28, immunohistochemistry) PMID:10781947
- Suv39h2 (suppressor of variegation 3-9 2): (TS28, immunohistochemistry) PMID:11094092; (TS28, RNA in situ) PMID:11094092
- Ilf2 (interleukin enhancer binding factor 2): (TS28, RNA in situ) PMID:11804788; (TS28, immunohistochemistry) PMID:11804788
- Cyp51 (cytochrome P450, family 51): (TS28, immunohistochemistry) PMID:30420384
- Polk (polymerase (DNA directed), kappa): (TS28, immunohistochemistry) PMID:12509270; (TS28, RNA in situ) PMID:12509270
- Mthfr (methylenetetrahydrofolate reductase): (TS28, immunohistochemistry) PMID:24048573
- Pdcd10 (programmed cell death 10): (TS28, immunohistochemistry) PMID:26386873
- Mybl1 (Myb proto-oncogene like 1): (TS28, RNA in situ) PMID:8808690
- Usp25 (ubiquitin specific peptidase 25): (TS28, RNA in situ) PMID:10644437
- Hdac1 (histone deacetylase 1): (TS28, immunohistochemistry) PMID:33961623
- Uba6 (ubiquitin-like modifier activating enzyme 6): (TS28, RNA in situ) PMID:20826732; (TS28, immunohistochemistry) PMID:20826732
- Foxj2 (forkhead box J2): (TS28, RNA in situ) PMID:11025217
- Smc1b (structural maintenance of chromosomes 1B): (TS28, immunohistochemistry) PMID:19345099
- Tdrd6 (tudor domain containing 6): (TS28, immunohistochemistry) PMID:19345099
- Syce2 (synaptonemal complex central element protein 2): (TS28, immunohistochemistry) PMID:23810942
- Manf (mesencephalic astrocyte-derived neurotrophic factor): (TS28, immunohistochemistry) PMID:18718866
- Gmcl1 (germ cell-less, spermatogenesis associated 1): (TS28, RNA in situ) PMID:10448096; (TS28, RNA in situ) PMID:10727854
- Piwil1 (piwi-like RNA-mediated gene silencing 1): (TS28, RNA in situ) PMID:12062093
- Nbn (nibrin): (TS28, RNA in situ) PMID:10915761
- G6pd2 (glucose-6-phosphate dehydrogenase 2): (TS28, RT-PCR) PMID:9169132
- Mybl2 (Myb proto-oncogene like 2): (TS28, RNA in situ) PMID:8808690
- Abl1 (Abl proto-oncogene 1, non-receptor tyrosine kinase): (TS28, northern) PMID:3594566
- Tfcp2 (transcription factor CP2): (TS28, immunohistochemistry) PMID:27612612
- Cenpc1 (centromere protein C1): (TS28, immunohistochemistry) PMID:33961623
- Cdc25b (cell division cycle 25B): (TS28, RNA in situ) PMID:7635051
- Ccm2 (cerebral cavernous malformation 2): (TS28, immunohistochemistry) PMID:26386873
- Il6st (interleukin 6 signal transducer): (TS28, immunohistochemistry) PMID:12900446
- Pbx4 (pre B cell leukemia homeobox 4): (TS28, RNA in situ) PMID:11335119; (TS28, immunohistochemistry) PMID:11335119
- Setdb2 (SET domain, bifurcated 2): (TS28, immunohistochemistry) PMID:20826732
- Mapk10 (mitogen-activated protein kinase 10): (TS28, immunohistochemistry) PMID:8717339; (TS28, RNA in situ) PMID:8717339
- Cxxc1 (CXXC finger protein 1): (TS28, western) PMID:32094118
- Ptch2 (patched 2): (TS28, RNA in situ) PMID:9811851
- Lsm14a (LSM14A mRNA processing body assembly factor): (TS28, immunohistochemistry) PMID:17189423
- Rhox13 (reproductive homeobox 13): (TS28, immunohistochemistry) PMID:18675325
- Cbx1 (chromobox 1): (TS28, immunohistochemistry) PMID:11094092
- Odad3 (outer dynein arm docking complex subunit 3): (TS28, knock-in reporter) PMID:38920681
- Sycp1 (synaptonemal complex protein 1): (TS28, immunohistochemistry) PMID:32674113
- Atr (ataxia telangiectasia and Rad3 related): (TS28, immunohistochemistry) PMID:8843195
- Ilf3 (interleukin enhancer binding factor 3): (TS28, RNA in situ) PMID:11804788
- Sh3gl1 (SH3-domain GRB2-like 1): (TS28, RNA in situ) PMID:10816441
- Ksr1 (kinase suppressor of ras 1): (TS28, immunohistochemistry) PMID:12133899
- Cracd (capping protein inhibiting regulator of actin): (TS28, RNA in situ) PMID:31234534
- Fam50b (family with sequence similarity 50, member B): (TS28, RNA in situ) PMID:10534398
- H3f3a (H3.3 histone A): (TS28, knock-in reporter) PMID:10556297
- G6pdx (glucose-6-phosphate dehydrogenase X-linked): (TS28, RT-PCR) PMID:9169132; (TS28, northern) PMID:9169132
- Spo11 (SPO11 initiator of meiotic double stranded breaks): (TS28, RNA in situ) PMID:10534402
- Lyar (Ly1 antibody reactive clone): (TS28, immunohistochemistry) PMID:8491376
- Tdrd1 (tudor domain containing 1): (TS28, RNA in situ) PMID:14550528; (TS28, immunohistochemistry) PMID:14550528
- Canx (calnexin): (TS28, immunohistochemistry) PMID:17456771
- Esco2 (establishment of sister chromatid cohesion N-acetyltransferase 2): (TS28, immunohistochemistry) PMID:20826732
- Yy1 (YY1 transcription factor): (TS28, immunohistochemistry) PMID:27612612
- Cdc25a (cell division cycle 25A): (TS28, RNA in situ) PMID:7635051
- 1700013H16Rik (RIKEN cDNA 1700013H16 gene): (TS28, immunohistochemistry) PMID:23810942
- Srsf10 (serine and arginine-rich splicing factor 10): (TS28, immunohistochemistry) PMID:17427975
- Ciz1 (CDKN1A interacting zinc finger protein 1): (TS28, immunohistochemistry) PMID:22366453
- Suv39h1 (suppressor of variegation 3-9 1): (TS28, RNA in situ) PMID:11094092
- Pomt1 (protein-O-mannosyltransferase 1): (TS28, immunohistochemistry) PMID:17456771; (TS28, RNA in situ) PMID:17456771
- Poli (polymerase (DNA directed), iota): (TS28, RNA in situ) PMID:12509270
- Aym1 (activator of yeast meiotic promoters 1): (TS28, immunohistochemistry) PMID:15531368; (TS28, RNA in situ) PMID:15531368
- Gcna (germ cell nuclear acidic protein): (TS28, immunohistochemistry) PMID:8200475
- Slx (Sycp3 like X-linked): (TS28, immunohistochemistry) PMID:11094092
- Gm6687 (predicted gene 6687): (TS28, RNA in situ) PMID:16847751
- Zscan21 (zinc finger and SCAN domain containing 21): (TS28, RNA in situ) PMID:1284028
- Tcte2 (t-complex-associated testis expressed 2): (TS28, RNA in situ) PMID:9188755; (TS28, immunohistochemistry) PMID:9188755
- Nusap1 (nucleolar and spindle associated protein 1): (TS28, immunohistochemistry) PMID:20807801
- Sycp3 (synaptonemal complex protein 3): (TS28, immunohistochemistry) PMID:32674113; (TS28, immunohistochemistry) PMID:22826121; 3 more
- Kctd19 (potassium channel tetramerisation domain containing 19): (TS28, immunohistochemistry) PMID:33961623

Identifier: EMAPA:35707
Parent terms: part of spermatocyte
